GO term: thyrotropin-releasing hormone receptor binding
Species: Xenopus tropicalis
Database: Gene Ontology annotations
Description: Binding to a receptor for thyrotropin-releasing hormone, a tripeptide hormone that is produced by the hypothalamus and stimulates the release of thyroid-stimulating hormone (TSH) and prolactin by the anterior pituitary.
Identifier: GO:0031531
Synonyms: thyrotropin releasing hormone receptor binding
Parent terms: is a G protein-coupled receptor binding; is a peptide hormone receptor binding
Aspect: molecular function
Evidence codes: ISS sequence or structural similarity

Genes annotated directly (1):
- psmc5 (proteasome 26S subunit, ATPase 5): enables, ISS
